Organism: Homo sapiens
Source: Probes & Drugs

Targets (20):
- 1272966: biochemical pActivity 7.5
- CA: biochemical pActivity 7.32; cellular pActivity 7.32
- CA1 (carbonic anhydrase 1): inhibitor; biochemical pActivity 4.35
- CA12 (carbonic anhydrase 12): inhibitor; biochemical pActivity 8.52
- CA13 (carbonic anhydrase 13): biochemical pActivity 7.96
- CA14 (carbonic anhydrase 14): inhibitor; biochemical pActivity 4.15
- CA15: biochemical pActivity 7.21
- CA2 (carbonic anhydrase 2): inhibitor; biochemical pActivity 8.52; drug target
- CA3 (carbonic anhydrase 3): inhibitor
- CA4 (carbonic anhydrase 4): inhibitor; biochemical pActivity 5.4
- CA5A (carbonic anhydrase 5A): inhibitor; biochemical pActivity 7.3
- CA5B (carbonic anhydrase 5B): biochemical pActivity 7.52
- CA6 (carbonic anhydrase 6): biochemical pActivity 9.05
- CA7 (carbonic anhydrase 7): inhibitor; biochemical pActivity 8.55
- CA9 (carbonic anhydrase 9): biochemical pActivity 7.43
- CAN2: biochemical pActivity 7.06
- CYNT: biochemical pActivity 6.64
- MTCA1: biochemical pActivity 6.08
- MTCA2: biochemical pActivity 6.9
- NCE103: biochemical pActivity 6.94

Compound: brinzolamide
